microRNA set: Nuclear Envelope
Species: Mus musculus
Database: miEAA, miRWalk Organs mature

microRNAs (3):
- mmu-miR-23a-3p
- mmu-miR-23b-3p
- mmu-miR-31-5p
